Organism: Mus musculus
Source: miEAA, GO Annotations indirect mature

microRNAs (16):
mmu-miR-181b-5p mmu-miR-340-5p mmu-miR-17-5p mmu-miR-142a-3p mmu-miR-351-5p mmu-miR-125b-5p mmu-miR-34b-5p mmu-miR-410-5p mmu-miR-670-5p mmu-miR-223-3p mmu-miR-125a-5p mmu-let-7i-5p mmu-miR-98-5p mmu-miR-146a-5p mmu-miR-297a-5p mmu-miR-181a-5p

microRNA set: negative regulation of interleukin-1-mediated signaling pathway (GO:2000660)
